Organism: Pseudomonas aeruginosa PAO1
Source: Gene Ontology annotations
Aspect: molecular function
Evidence codes: IDA direct assay; ISS sequence or structural similarity

Genes annotated directly (3):
- PA0030 (hypothetical protein): enables, ISS PMID:23763788
- PA5376 (ABC transporter ATP-binding protein): enables, IDA PMID:23763788
- PA5377 (ABC transporter permease): enables, IDA PMID:23763788

Further genes annotated to more specific terms (12):
PA1257, cysA, PA2563, PA3937, cysT, ampG, PA0313, cysW, PA0846, PA5503, PA1258, PA2350

GO term: sulfur compound transmembrane transporter activity
Enables the transfer of a sulfur compound from one side of a membrane to the other.
Identifier: GO:1901682
Synonyms: sulfur molecular entity transmembrane transporter activity
Parent terms: is a transmembrane transporter activity
Child terms with annotated genes: sulfur amino acid transmembrane transporter activity (5); taurine transmembrane transporter activity (1); acetyl-CoA transmembrane transporter activity (1); sulfate transmembrane transporter activity (6); thiosulfate transmembrane transporter activity (1); ABC-type alkanesulfonate transporter transporter activity (1)
